Organism: Mus musculus
Source: miEAA, GO Annotations indirect mature

microRNAs (1):
mmu-miR-340-5p

microRNA set: inositol tetrakisphosphate kinase activity (GO:0051765)
